GO0035810 positive regulation of urine volume
Homo sapiens, miEAA, miRWalk GO mature

microRNAs (14):
- hsa-let-7a-5p
- hsa-miR-1-3p
- hsa-miR-124-3p
- hsa-miR-128-3p
- hsa-miR-155-5p
- hsa-miR-16-5p
- hsa-miR-199a-5p
- hsa-miR-204-5p
- hsa-miR-26b-5p
- hsa-miR-30a-5p
- hsa-miR-320a-3p
- hsa-miR-335-5p
- hsa-miR-375-3p
- hsa-miR-98-5p
